# hypokalemia

Organism: Drosophila melanogaster
Source: Alliance of Genome Resources disease annotations
Evidence codes: IEA electronic annotation

Abnormally low potassium concentration in the blood. It may result from potassium loss by renal secretion or by the gastrointestinal route, as by vomiting or diarrhea. It may be manifested clinically by neuromuscular disorders ranging from weakness to paralysis, by electrocardiographic abnormalities (depression of the T wave and elevation of the U wave), by renal disease, and by gastrointestinal disorders. (Dorland, 27th ed)

Associated genes (6):
- Rh50 (Rh50): marker via orthology, IEA based on Rhcg (Rno)
- Akr1B (Aldo-keto reductase 1B): marker via orthology, IEA based on Akr1b1 (Rno)
- Atpalpha (Na pump alpha subunit): marker via orthology, IEA based on Atp12a (Rno)
- Irk3 (Inwardly rectifying potassium channel 3): implicated via orthology, IEA based on Kcnj16 (Rno)
- Irk1 (Inwardly rectifying potassium channel 1): implicated via orthology, IEA based on Kcnj16 (Rno)
- Irk2 (Inwardly rectifying potassium channel 2): implicated via orthology, IEA based on Kcnj16 (Rno)

Identifier: DOID:4500
Synonyms: hypokalemias; hypopotassemia; hypopotassemias; potassium deficiency disorder
Parent terms: is a mineral metabolism disease; is a Water-Electrolyte Imbalance
